Factor: TDRD3 (tudor domain containing 3)
Species: Homo sapiens
Database: GTRD 20.06
Method: at least one ChIP-seq meta-cluster of the factor in the promoter, -1000 to +100 bp from the transcription start site

Bound genes (5):
- ENSG00000233396
- ENSG00000267416
- HEATR6 (HEAT repeat containing 6)
- RPS6KB1 (ribosomal protein S6 kinase B1)
- TUBD1 (tubulin delta 1)
